Set: night blindness; retinal diseases
Species: Homo sapiens
Database: Harmonizome dataset GAD Gene-Disease Associations
Description: disease cluster belonging to disease group vision (Genetic Association Database)
Set type: disease
Association: gene-disease associations curated from genetic association studies
Measurement: genetic association by data aggregation from genome-wide association and other genetic association studies

Genes (9):
SAG, CABP4, RHO, CACNA2D4, PDE6B, GRM6, CACNA1F, NYX, GNAT1
